Organism: Gallus gallus
Source: miEAA, miRBase Seed family mature

microRNAs (1):
- gga-miR-1758

microRNA set: CACCAAG
